Organism: Rattus norvegicus
Source: miEAA, GO Annotations indirect mature

microRNAs (2):
- rno-miR-7a-5p
- rno-miR-7b

microRNA set: regulation of SMAD protein complex assembly (GO:0010990)
